Gene set: Overlap Syndrome
Species: Homo sapiens
Database: Harmonizome dataset DisGeNET Gene-Disease Associations
Link: https://www.disgenet.org/browser/0/1/0/C0410000
Set type: disease
Association: gene-disease associations curated from genetic association studies
Measurement: genetic association by data aggregation from genome-wide association and other genetic association studies

Genes (52):
- AADAC (arylacetamide deacetylase)
- ABL1 (ABL proto-oncogene 1, non-receptor tyrosine kinase)
- ADAMTSL4 (ADAMTS like 4)
- AIPL1 (AIP like 1 HSP90 co-chaperone)
- AQP4 (aquaporin 4)
- C1QL1 (complement C1q like 1)
- CALR (calreticulin)
- CBL (Cbl proto-oncogene)
- CDH1 (cadherin 1)
- COL12A1 (collagen type XII alpha 1 chain)
- COL1A1 (collagen type I alpha 1 chain)
- CRH (corticotropin releasing hormone)
- CRP (C-reactive protein)
- CXCL8 (C-X-C motif chemokine ligand 8)
- DDOST (dolichyl-diphosphooligosaccharide--protein glycosyltransferase non-catalytic subunit)
- DLAT (dihydrolipoamide S-acetyltransferase)
- DNMT3A (DNA methyltransferase 3 alpha)
- ENAH (ENAH actin regulator)
- EXOSC10 (exosome component 10)
- FBXW4 (F-box and WD repeat domain containing 4)
- FLNA (filamin A)
- GUCA1A (guanylate cyclase activator 1A)
- HLA-DRB1 (major histocompatibility complex, class II, DR beta 1)
- IL6 (interleukin 6)
- JAK2 (Janus kinase 2)
- LSM2 (LSM2 homolog, U6 small nuclear RNA and mRNA degradation associated)
- MCF2L (MCF.2 cell line derived transforming sequence like)
- MEFV (MEFV innate immunity regulator, pyrin)
- MPO (myeloperoxidase)
- MT-CYB (mitochondrially encoded cytochrome b)
- MT-ND1 (mitochondrially encoded NADH dehydrogenase 1)
- MT-ND5 (mitochondrially encoded NADH dehydrogenase 5)
- NLRP3 (NLR family pyrin domain containing 3)
- PECAM1 (platelet and endothelial cell adhesion molecule 1)
- PRPF8 (pre-mRNA processing factor 8)
- PTPN22 (protein tyrosine phosphatase non-receptor type 22)
- PUF60 (poly(U) binding splicing factor 60)
- RAB4A (RAB4A, member RAS oncogene family)
- RBM45 (RNA binding motif protein 45)
- RNPC3 (RNA binding region (RNP1, RRM) containing 3)
- RPE65 (retinoid isomerohydrolase RPE65)
- RUVBL1 (RuvB like AAA ATPase 1)
- RYR2 (ryanodine receptor 2)
- SCN5A (sodium voltage-gated channel alpha subunit 5)
- SMAD4 (SMAD family member 4)
- SNRNP70 (small nuclear ribonucleoprotein U1 subunit 70)
- TET2 (tet methylcytosine dioxygenase 2)
- TNF (tumor necrosis factor)
- TPO (thyroid peroxidase)
- TRIM21 (tripartite motif containing 21)
- TTN (titin)
- VWF (von Willebrand factor)
